molybdenum cofactor deficiency type A
Danio rerio, Alliance of Genome Resources disease annotations

A molybdenum cofactor deficiency that has material basis in homozygous or compound heterozygous mutation in the MOCS1 gene on chromosome 6p21.

Identifier: DOID:0111164
Synonyms: combined deficiency of sulfite oxidase, xanthine dehydrogenase and aldehyde oxidase type A; MOCODA; MOCOD type A; molybdenum cofactor deficiency, complementation group A; SULFITE OXIDASE DEFICIENCY DUE TO MOLYBDENUM COFACTOR DEFICIENCY TYPE A
Parent terms: is a molybdenum cofactor deficiency
Evidence codes: IEA electronic annotation

Associated genes (1):
- mocs1 (molybdenum cofactor synthesis 1): implicated via orthology, IEA based on MOCS1 (Hsa), Mocs1 (Mmu)
